Disease: congenital anomalies of the kidney and urinary tract 2
Species: Rattus norvegicus
Database: Alliance of Genome Resources disease annotations
Description: A congenital anomalies of the kidney and urinary tract that has material basis in heterozygous mutation in the TBX18 gene on chromosome 6q14.
Identifier: DOID:0080207
Synonyms: CAKUT2; congenital anomalies of kidney and urinary tract 2; Hydronephrosis Due To Pujo; MCRD; Multicystic Renal Dysplasia, Bilateral; pelvi-ureteric junction obstruction
Parent terms: is a congenital anomalies of the kidney and urinary tract; is a ureteropelvic junction obstruction; is a hydronephrosis; is a ureteral obstruction; is a Multicystic Dysplastic Kidney
Evidence codes: IEA electronic annotation

Associated genes (4):
- Bmp4 (bone morphogenetic protein 4): implicated via orthology, IEA based on BMP4 (Hsa)
- Mmp9 (matrix metallopeptidase 9): marker via orthology, IEA based on MMP9 (Hsa)
- Tbx18 (T-box transcription factor 18): implicated via orthology, IEA based on TBX18 (Hsa)
- Timp1 (TIMP metallopeptidase inhibitor 1): marker via orthology, IEA based on TIMP1 (Hsa)
